microRNA set: Pex11a
Species: Mus musculus
Database: miEAA, miRTarBase mature

microRNAs (1):
mmu-miR-301b-3p
